Compound: PD062466
Species: Homo sapiens
Database: Probes & Drugs

Targets (4):
- CAVIN4 (caveolae associated protein 4): covalent
- MURB: covalent
- MURD: covalent
- MURE: covalent
